microRNA set: H2-D1
Species: Mus musculus
Database: miEAA, miRTarBase mature

microRNAs (8):
mmu-miR-126a-5p, mmu-miR-181a-5p, mmu-miR-181b-5p, mmu-miR-181c-5p, mmu-miR-181d-5p, mmu-miR-3058-5p, mmu-miR-324-3p, mmu-miR-3473c
